hyperekplexia 1
Drosophila melanogaster, Alliance of Genome Resources disease annotations

A hyperekplexia that has material basis in heterozygous, homozygous, or compound heterozygous mutation in the GLRA1 gene on chromosome 5q32.

Identifier: DOID:0060696
Synonyms: GLRA1-related condition; hereditary hyperekplexia 1; HKPX1
Parent terms: is a autosomal dominant disease; is a autosomal recessive disease; is a hyperekplexia
Evidence codes: IEA electronic annotation

Associated genes (6):
- CG6927 (uncharacterized protein): implicated via orthology, IEA based on GLRA1 (Hsa), Glra1 (Mmu)
- ort (ora transientless): implicated via orthology, IEA based on GLRA1 (Hsa), Glra1 (Mmu)
- pHCl-1 (pH-sensitive chloride channel 1): implicated via orthology, IEA based on GLRA1 (Hsa), Glra1 (Mmu)
- GluClalpha (Glutamate-gated chloride channel subunit alpha): implicated via orthology, IEA based on GLRA1 (Hsa), Glra1 (Mmu)
- HisCl1 (Histamine-gated chloride channel subunit 1): implicated via orthology, IEA based on GLRA1 (Hsa), Glra1 (Mmu)
- alka (alkaliphile): implicated via orthology, IEA based on GLRA1 (Hsa), Glra1 (Mmu)
